Organism: Homo sapiens
Source: TransmiR v3, ChIP-seq

Level 1: binding at a predicted promoter (31):
hsa-mir-7-3, hsa-mir-934, hsa-mir-4671, hsa-mir-8083, hsa-mir-8485, hsa-mir-10522, hsa-mir-6859-2, hsa-mir-548ax, hsa-mir-1251, hsa-mir-1302-3, hsa-mir-615, hsa-mir-3185, hsa-mir-2276, hsa-mir-626, hsa-mir-1538, hsa-mir-12136, hsa-mir-301b, hsa-mir-11399, hsa-mir-568, hsa-mir-3921, hsa-mir-1302-10, hsa-mir-4793, hsa-mir-7978, hsa-mir-135a-2, hsa-mir-130b,
hsa-mir-3156-3, hsa-mir-4520-1, hsa-mir-4796, hsa-mir-8063, hsa-mir-8065, hsa-mir-508

Level 2: binding at a promoter supported by high-throughput data (11):
hsa-mir-3680-1, hsa-mir-767, hsa-mir-6859-3, hsa-mir-105-1, hsa-mir-562, hsa-mir-762, hsa-mir-105-2, hsa-mir-4485, hsa-mir-499a, hsa-mir-1253, hsa-mir-196a-1

Transcription factor: KDM3A (lysine demethylase 3A)
